Organism: Gallus gallus
Source: miEAA, miRBase Seed family mature

microRNAs (1):
- gga-miR-1588

microRNA set: AGGAACC
